Organism: Gallus gallus
Source: Gene Ontology annotations
Aspect: cellular component
Evidence codes: IEA electronic annotation

Genes annotated directly: located in, IEA (4):
HEXA, HEXB, GNS, ANXA11

GO term: azurophil granule
Primary lysosomal granule readily stainable with a Romanowsky stain.
Identifier: GO:0042582
Synonyms: primary granule
Parent terms: is a primary lysosome; is a secretory granule
